# GO0090090 negative regulation of canonical wnt receptor signaling pathway

Organism: Mus musculus
Source: miEAA, miRWalk GO mature

microRNAs (44):
- mmu-let-7b-5p
- mmu-miR-103-3p
- mmu-miR-107-3p
- mmu-miR-124-3p
- mmu-miR-134-5p
- mmu-miR-136-5p
- mmu-miR-141-3p
- mmu-miR-145a-5p
- mmu-miR-146a-5p
- mmu-miR-149-5p
- mmu-miR-15a-5p
- mmu-miR-17-5p
- mmu-miR-181a-5p
- mmu-miR-184-3p
- mmu-miR-194-5p
- mmu-miR-19b-3p
- mmu-miR-210-3p
- mmu-miR-223-3p
- mmu-miR-26a-5p
- mmu-miR-26b-5p
- mmu-miR-290a-3p
- mmu-miR-291a-3p
- mmu-miR-292a-3p
- mmu-miR-293-3p
- mmu-miR-294-3p
- mmu-miR-295-3p
- mmu-miR-297a-5p
- mmu-miR-297b-3p
- mmu-miR-297b-5p
- mmu-miR-298-5p
- mmu-miR-301b-3p
- mmu-miR-30e-5p
- mmu-miR-31-5p
- mmu-miR-324-3p
- mmu-miR-340-5p
- mmu-miR-34a-5p
- mmu-miR-34b-5p
- mmu-miR-351-5p
- mmu-miR-362-5p
- mmu-miR-425-5p
- mmu-miR-7578
- mmu-miR-758-3p
- mmu-miR-7b-5p
- mmu-miR-9-5p
